Organism: Arabidopsis thaliana
Source: Gene Ontology annotations
Aspect: molecular function
Evidence codes: IBA biological aspect of ancestor; IEA electronic annotation

Genes annotated directly (1):
- PYR4 (pyrimidin 4): enables, IEA; IBA

GO term: dihydroorotase activity
Catalysis of the reaction: (S)-dihydroorotate + H2O = N-carbamoyl-L-aspartate + H+.
Identifier: GO:0004151
Parent terms: is a hydrolase activity, acting on carbon-nitrogen (but not peptide) bonds, in cyclic amides
